# PHOX2B (paired like homeobox 2B)

Organism: Homo sapiens
Source: ChEA3 tissue library, heart
Content: genes co-expressed with the factor in samples of this tissue

Co-expressed genes (300):
OR10J8P, RP11-618I10.4, ZNF679, USP17L6P, RP4-675G8.3, RP11-339A11.1, RP11-561N12.6, ATP6V0CP1, PSG11, RP11-546B8.3, STK32A, PTH2R, ZNF157, MSNP1, CTB-23I7.3, MAGEA11, ARHGAP42P5, NPM1P24, ARL5C, WTAPP1, PDZD9, RP13-644M16.4, NDST4, WBP2NL, FUT6,
OR51E2, RP11-570L14.1, ZNF626, RP11-80H5.5, CEACAM22P, PRAM1, TTL, ACTR3C, FAM131A, AC004813.1, SDSL, ATAD3C, SIRPB1, STMND1, SPDYE3, CARF, RP11-10G12.2, GPR63, ALKBH2, CDC20B, RUNDC3A, PSPN, BRME1, HENMT1, TNFAIP8,
MARVELD3, HCAR1, ZSCAN2, OGFR, LA16C-431H6.6, POU2AF1, UNKL, SFTPB, FRS3, C10orf67, RP11-480I12.9, RPE, LRRC69, MISO1, RP11-551L14.4, RP11-849H4.2, ZNF8, NARF, MYO5C, PALB2, IFT56, ZNHIT3, ZNF468, PSMG4, ZBTB7B,
SLC25A23, SLC39A4, LILRA2, GPR65, ELMOD3, NPHS2, DEMA1, TMEM52B, ETNK2, ACOX1, PSMA6, BMERB1, MLKL, CAMK1, ZNF767P, NANS, AHI1, NGLY1, ANKRD42, SLC1A6, DDX23, AFG2A, ZNF200, SEH1L, CDAN1,
SNX11, RNASET2, PIK3CD, SLC4A1, RIMKLA, ATPAF2, GCC2, SCLY, IRAK1BP1, CERS5, FBXL20, NOL11, GATAD1, COX11, MTG2, IFT22, CCDC66, RPAIN, AP4S1, MTND1P10, TRIM73, XPNPEP3, KAT14, GIMAP1, MOSPD2,
ZNF555, MRTO4, ZCCHC8, AC069368.3, CHMP1B, TVP23C, OSBPL10, GNAI3, PARP8, ZNF264, TROAP, TSLIG1, RAB32, FHIP1A, RSBN1L, SEMA6B, RP11-10O17.1, WDR73, PEX26, ARHGAP22, LSM7, ZNF813, UNC80, DTX4, HUS1,
PPP1R26P4, COQ5, ZNF471, FKBP11, LRCH3, CCNB3P1, SNCA, ZNF808, CSF3R, DPPA4, ADPGK, TMEM41B, C19orf12, GAREM1, TLNRD1, CCDC12, ARHGAP28, MKNK1, EHBP1L1, UBE2J2, NKAP, IPO11, POMT2, FIBP, NLK,
MTAP, TESC, PCNX4, ITGB2, SPRYD4, MVD, LPAL2, PM20D2, VPS35L, IER5, RBM8A, H2BC26, PSEN1, KIAA0930, ZNF506, GNE, RPS6KB2, FLYWCH1, PI4KB, STARD10, KIFC3, ARHGEF6, TMEM147, NFE2L2, UBE2Q1,
FHIP2B, HLA-F, TEN1, RBM5, EIF2B3, IRAG1, ZBED5, MX1, RANBP9, NSMF, PRMT2IP, DHX36, IFT80, COTL1, ATOSB, CDC5L, NUP107, AVL9, ELOC, PDS5A, ORAI2, LGALS8, PPM1B, TMEM123, FER,
WDR90, PRKCB, HCFC1, RACK1, RBBP6, EPB41L5, ME2, MLLT6, STIP1, GRWD1, TMEM59, TANGO2, ABCE1, NXN, VGLL4, RPL21, SHPRH, TMEM170A, HBB, SPN, DCAF11, TP53INP1, AK2, EFR3A, PLCD3,
ASPA, NEDD4, PYGL, CBL, SMIM7, ZNF121, APLP1, VAPB, MEGF9, TMEM209, POLR2A, FZR1, MICOS13, ANKLE2, ATP6V1A, RBM20, NCOA1, TRIM33, APOBR, ZNFX1, VPS26C, TUBGCP6, COX17, CYB561A3, SLC28A2,
TSG101, TXN2, SPOP, ELK4, GTF2IRD2, GPR107, RASGRP3, SIRT5, ATXN3, DNTTIP2, BLOC1S6, PANK2, EVI5, ZNF766, GPATCH1, CCNB1IP1, SIAE, ANK3, ADGRD1, EMP2, CYFIP2, RALGAPA1, TOR1AIP1, HLA-DQA1, VPS13B
